Organism: Homo sapiens
Source: Harmonizome dataset NURSA Protein Complexes
Set type: protein complex
Association: protein-protein complex associations by identification of protein in complex recovered using IP-MS
Measurement: protein complex by immuno-precipitation followed by mass spectrometry

Genes (86):
- TKT (transketolase)
- EEF1A1 (eukaryotic translation elongation factor 1 alpha 1)
- EIF4A1 (eukaryotic translation initiation factor 4A1)
- RBM27 (RNA binding motif protein 27)
- CNOT11 (CCR4-NOT transcription complex subunit 11)
- PCBP1 (poly(rC) binding protein 1)
- KIF2C (kinesin family member 2C)
- CUTA (cutA divalent cation tolerance homolog)
- EEF1D (eukaryotic translation elongation factor 1 delta)
- CNOT9 (CCR4-NOT transcription complex subunit 9)
- KIF23 (kinesin family member 23)
- POLL (DNA polymerase lambda)
- VIM (vimentin)
- EIF4A3 (eukaryotic translation initiation factor 4A3)
- KNSTRN (kinetochore localized astrin (SPAG5) binding protein)
- KIF4A (kinesin family member 4A)
- HCFC1 (host cell factor C1)
- U2AF2 (U2 small nuclear RNA auxiliary factor 2)
- PHGDH (phosphoglycerate dehydrogenase)
- CDKN2AIP (CDKN2A interacting protein)
- GAPDH (glyceraldehyde-3-phosphate dehydrogenase)
- CNOT2 (CCR4-NOT transcription complex subunit 2)
- RFC2 (replication factor C subunit 2)
- RACGAP1 (Rac GTPase activating protein 1)
- TUBA1C (tubulin alpha 1c)
- MOCOS (molybdenum cofactor sulfurase)
- LMNA (lamin A/C)
- DDX46 (DEAD-box helicase 46)
- SCYL2 (SCY1 like pseudokinase 2)
- HSPA8 (heat shock protein family A (Hsp70) member 8)
- DCD (dermcidin)
- RBBP5 (RB binding protein 5, histone lysine methyltransferase complex subunit)
- CCT3 (chaperonin containing TCP1 subunit 3)
- DNM2 (dynamin 2)
- ANLN (anillin, actin binding protein)
- GBE1 (1,4-alpha-glucan branching enzyme 1)
- ACTB (actin beta)
- DSP (desmoplakin)
- TRIP13 (thyroid hormone receptor interactor 13)
- PSMC2 (proteasome 26S subunit, ATPase 2)
- TRIM28 (tripartite motif containing 28)
- HSPA1A (heat shock protein family A (Hsp70) member 1A)
- NDRG1 (N-myc downstream regulated 1)
- CTNND1 (catenin delta 1)
- TYW3 (tRNA-yW synthesizing protein 3 homolog)
- RPS6KB2 (ribosomal protein S6 kinase B2)
- CCT2 (chaperonin containing TCP1 subunit 2)
- HNRNPC (heterogeneous nuclear ribonucleoprotein C)
- DDX3Y (DEAD-box helicase 3 Y-linked)
- ARCN1 (archain 1 coat protein complex I subunit delta)
- HSPA5 (heat shock protein family A (Hsp70) member 5)
- CCT7 (chaperonin containing TCP1 subunit 7)
- GTF2I (general transcription factor IIi)
- PABPC4 (poly(A) binding protein cytoplasmic 4)
- MAP2K2 (mitogen-activated protein kinase kinase 2)
- NIBAN2 (niban apoptosis regulator 2)
- IPO5 (importin 5)
- APOL2 (apolipoprotein L2)
- RXRB (retinoid X receptor beta)
- PLOD3 (procollagen-lysine,2-oxoglutarate 5-dioxygenase 3)
- TUBA1B (tubulin alpha 1b)
- CCT6A (chaperonin containing TCP1 subunit 6A)
- TUBA4A (tubulin alpha 4a)
- RUVBL1 (RuvB like AAA ATPase 1)
- VPS53 (VPS53 subunit of GARP complex)
- HDAC1 (histone deacetylase 1)
- FHL3 (four and a half LIM domains 3)
- CDK2 (cyclin dependent kinase 2)
- HSP90AB1 (heat shock protein 90 alpha family class B member 1)
- ARHGEF2 (Rho/Rac guanine nucleotide exchange factor 2)
- PTBP2 (polypyrimidine tract binding protein 2)
- RBMX (RNA binding motif protein X-linked)
- HNRNPK (heterogeneous nuclear ribonucleoprotein K)
- GTSE1 (G2 and S-phase expressed 1)
- DDX19A (DEAD-box helicase 19A)
- PCBP2 (poly(rC) binding protein 2)
- DIAPH3 (diaphanous related formin 3)
- MAD1L1 (mitotic arrest deficient 1 like 1)
- AHNAK (AHNAK nucleoprotein)
- CCT5 (chaperonin containing TCP1 subunit 5)
- TRIM21 (tripartite motif containing 21)
- C4B (complement C4B (Chido/Rodgers blood group))
- PCMTD1 (protein-L-isoaspartate (D-aspartate) O-methyltransferase domain containing 1)
- DDIT4 (DNA damage inducible transcript 4)
- TUBB (tubulin beta class I)
- EEF1G (eukaryotic translation elongation factor 1 gamma)

Gene list: BL6306 (POLL)
